# ZNF610 (zinc finger protein 610)

Organism: Homo sapiens
Source: TFLink, small- and large-scale evidence

Targets (778):
C1GALT1C1, SUZ12, NFIA, ZFP30, GNGT1, WBP4, RANGRF, PRKAR1A, RCOR1, TNFRSF10A, ZC3H11A, TOX4, TP53BP2, ZNF827, PHF8, BBX, ATP2B1, WAC, DCAF13, BAP1, SELENOM, CHRAC1, EIF1AD, MAP1LC3B, ENDOG,
SLC36A1, IER3, CYP20A1, RNF220, SNX5, CDK9, RPS17, TXNRD1, ILDR1, RRP1B, PNMA2, PEX3, KLHL18, DRG2, PLEKHG2, MDM4, TCTN1, PLXNA2, CHPF2, ABHD13, SRSF5, RDH10, MBD4, CLTA, USE1,
ENDOU, C2orf15, SAYSD1, FBXO27, INO80C, SMG9, ATAD2, SRCAP, ZNF501, KMT2B, NCOA3, ZNF768, STARD13, MCF2L, AGO3, TMA16, DMRT3, HINT3, SEMA6A, PCBP2, MLXIP, KANSL2, PCID2, ZFP69B, ZNF212,
ERBB3, GEMIN5, ZNF740, GSR, TM9SF1, PCDH1, ANGEL1, LNPK, ELAC2, RTN3, ZNF526, SCAF11, HOXD1, CNOT6, DXO, MMAB, RGS5, CCDC97, GTPBP3, KCNK5, AURKAIP1, CABIN1, TMEM248, PRKCZ, NCBP2AS2,
DLL1, ZNF248, ANKRD63, P3H2, PGM2L1, CHMP3, CDC37, OXSR1, XTBD1, PPP4R3A, TASOR2, KPNA2, TNFRSF10B, FBN2, PROX1, EP300, EDN1, NTAN1, ZIK1, MGME1, NFYB, ADSS2, CDIP1, PTPRH, EGR1,
LPAR3, BMPR1A, TPT1, SEPTIN9, HIBADH, HNRNPLL, ASCC3, REEP5, HOOK2, OTUD7B, QRFPR, CSPP1, KDM1A, PLEKHM1, MRPL39, SND1, DZANK1, LTAP1, COL4A6, RBM14, ARHGEF12, PLXNA4, HECTD4, XPNPEP3, PPP1R18,
ARRDC3, KGD4, ATXN2L, EXOC6B, FHOD3, TSNAX, ATPSCKMT, TRDMT1, GZF1, SUPT16H, LRRC8C, NRAS, ST13, KDM4B, TTC4, UBE2Q1, SEPHS1, SMIM8, TARBP2, SMG8, PSD3, KLHL9, TTC19, MEF2A, FAM117B,
ARHGAP10, STK26, AKIRIN2, TEFM, JMJD4, COX16, POLG, ATP1B1, SF3A2, SNAP47, TTLL1, GART, TMEM41A, THUMPD3, PGGT1B, COX10, MTHFD2L, SRGAP3, TFIP11, FNDC3B, EXO5, BMPR1B, PHF20, XPO6, SDHAF4,
ZSWIM7, UQCC4, ATXN10, MYB, MOB4, NIT1, CTU1, CCT5, SEMA6D, RPS29, THOC6, HNRNPM, FBXW8, B3GALT4, EIF3D, EIF2B3, FEM1C, ITFG2, COPS7A, CHRD, C4orf46, RSU1, ETFDH, SYNPO2, HEXA,
GPSM2, ABI2, NCBP2, MAP9, COX6B1, MFN2, SCAPER, TPR, SAMD4B, CFLAR, COQ10A, MTRFR, BRMS1L, PCDHGB5, CLTCL1, PAX6, C18orf54, STKLD1, IFT122, ULBP1, CMSS1, PRRC2A, TSPAN5, DCTN2, RTN1,
CCNC, DYNC2I2, TLCD1, ISYNA1, GABPB2, RNASEH2C, CHCT1, SUMO2, HDAC5, GNB2, LIG4, MRPS35, CYTH1, RPL37, MED4, PIPOX, SNAPC2, DPP9, GUCD1, RPS3A, MEAK7, CTSH, ETFA, TECPR2, AFDN,
TSC22D4, ABCB10, ANP32E, NFKBIA, LRCH4, CSAD, DLK2, HCFC1, CAMK2D, PTTG1IP, CPEB1, CHST11, ZNF425, MIA3, CCDC77, USP32, UST, BOLA1, ZBTB45, RNPS1, STARD6, ZNF652, DNAJC6, HSPA1B, DLD,
WDR62, LRP6, ACAA2, ANO6, BRPF1, MRPL45, KTI12, CERT1, GNAL, MEX3C, GCAT, CDK4, RPS14, VGLL4, CDK8, PCLO, ITGB3BP, ENPP3, PHF6, NFYC, ZNF75A, ENPP4, PDXK, ETV2, SHC4,
WHR1, LOC730098, AIRIM, SPAG4, FBXL4, STX8, SNX15, KLHDC9, SYNCRIP, FBXO31, MGA, IRX3, CABLES2, ARHGEF39, RFTN1, MKRN1, KIFAP3, PIP4P1, CNIH4, SMG7, MED14, C2orf42, ZMYM3, FKBP4, CYSTM1,
RPS6, SNRPD3, KHDC1, TMEM106C, DEDD2, MOXD1, GPR6, ITSN1, TIMM10B, ISLR2, ERI1, POLR3B, MMP16, MARCHF6, CLEC2D, SPRYD7, WIPI2, NEFM, UBE2M, UBQLN2, CAPNS1, ZNF16, PPFIA3, RMND1, KCTD5,
TRAM1, NCAM1, ITGA7, C14orf93, SP3, GOLGA4, EFCAB13, HSPB6, PARP1, COL4A5, COX20, NEURL4, TMEM179B, RIMKLB, POU2F1, MED23, CDC42SE1, OTULIN, G6PC3, GOLGA1, NUP42, HTR5A, THAP8, SC5D, CDC14A,
CD320, SH2D5, P4HA1, DPY19L3, CFL1, RPS27L, UCHL5, NUF2, TMEM116, PFDN2, BRF1, MEGF8, CBX4, WDR45B, SUMF1, ARPP19, GPC6, CCDC6, MTOR, MRPS23, C19orf47, CPNE8, RNASEH2A, PPCDC, DMKN,
ZNF571, SLC6A9, KCTD15, BAX, EIF2D, ADAT2, LMTK2, JAGN1, GPR162, SLC24A1, ITM2C, TENM3, SLC35F3, CCDC88C, KMT2A, PPP2R5C, FBXL14, RO60, PIP4K2A, MTIF3, CRIM1, PLD3, RPS4X, PHF7, RBM8A,
ZNF398, KCNC3, RANBP9, MED26, SIRT1, METTL26, IMPDH1, MAP3K6, HCFC1R1, GAB1, BUD31, VPS35L, TSPAN9, ARID4B, RPS12, GABARAPL1, ZNF862, IFT81, TOMM20, TLE1, CREBL2, HMG20A, WDR25, GTF2B, SRCIN1,
CRYZL1, FHIP1A, SLX9, CSE1L, CFAP92, PPP2R3A, ZDHHC13, SSTR5, PKM, PRPS2, CYB561D2, BLOC1S1, ZNF451, PROSER3, ZNF260, REPS1, STOX2, ETS2, DENR, TFB1M, BORCS5, DFFA, ATP6V0D1, TRIT1, CHGB,
IL13RA1, DCAF12, LARP1, EXOC1, FBXO24, CHST15, DCPH1, ZBTB2, RERE, RNF24, TSNAX-DISC1, CDK18, CLSTN1, GINS3, METAP1, SYS1, MYBBP1A, TTC23L, CNNM2, TXNL1, CHMP7, STUB1, EMC2, TOB2, HSD17B6,
PBX3, LGMN, SAC3D1, CTNNB1, PLEKHH1, MCRIP2, KMT2D, NPRL2, SPOP, ANKRD54, CLPP, SLC25A1, VTA1, ZNF503, AP3S2, PEAK1, CEBPG, RPL7, RAD18, REV3L, IRF9, WARS1, XRN2, MXRA7, KIF9,
ACTL6A, NR2F1, SMARCAD1, RCBTB1, CEP43, TYW2, CECR2, PDAP1, CDCA8, ATG7, THOC1, FOXJ3, ZBED6, NKX2-1, NUP214, RAB4A, CEP120, PFKFB3, PTRH2, DLC1, MBTPS2, GLDC, ANKRD10, POLR3F, DVL2,
NUDT8, USP44, CCDC157, AGGF1, CASZ1, SYS1-DBNDD2, VPS50, ZNF891, NEIL1, CAAP1, SACM1L, RBBP6, GLI3, CATSPERD, RCOR3, SAP18, KLHL20, CDCA4, FAM120B, NUDT9, SLC39A11, ZNF540, FOXJ1, MTFR1, CITED2,
GBA1, YWHAE, TMEM222, RAB2B, LYSET, NQO2, YTHDC2, PCDHGB1, TSGA10, DYNLT2B, FNTB, PMPCB, LONRF1, ZNF239, PPP4C, HSF2BP, MRPL46, PDE8A, JADE1, MEF2D, PGAP1, CTBP2, HEXIM1, INTS14, FRA10AC1,
NBL1, BANF1, GGPS1, BRWD1, ECI1, LONP1, DUSP6, GINS4, ODR4, POLK, ANO8, ZSCAN21, TIGD7, TGFBR3, CACNB3, ATAD3A, HSPA1A, ZNF879, METAP2, ZNF846, EFCAB7, XKR6, GDAP1, ZMPSTE24, DNAJC14,
TMEM52, MAP2K5, RAPGEF2, DIPK1A, CNOT2, AQP11, FAM218A, ILF3, CNR1, WDR11, SENP2, DPYSL2, KLHL17, CCNI, PRIM1, MVK, SQSTM1, SYCE2, RPL27, ARFIP2, ADAP2, LAS1L, JUNB, PPM1D, EGLN2,
EIF5A2, UNC13B, MPHOSPH9, CHD9, PDGFA, MPPED2, SYDE2, PET117, RAB30, CCSAP, COPS5, AHDC1, TMEM14C, AJUBA, TDP2, ELF1, PURA, ADRM1, ACOT13, ZNF384, RASAL2, PLEKHJ1, RPS26, RAB34, NADK2,
BTAF1, MAPKAP1, PHF12, GALNT11, TAF11, PLCXD1, FANCG, UBB, PGBD5, FOXO3, CPT2, ALG13, SLC39A3, CFAP52, EMC3, APC, NAPRT, NOVA1, MRPL4, AGO1, PAFAH2, RAB18, ARPC1A, CHMP1B, PSAP,
RBFOX3, ZNF10, PDE4C, CCAR2, GALNTL5, TGIF1, H3-3A, ATP2A3, RBPJ, NOL10, ARRB2, ATF3, RASD1, CFAP410, C1orf74, CUL4A, PTPRG, TMBIM4, MRPS11, C1orf53, TOP3B, IMPA2, TFAP2A, TXNIP, PTPN4,
RBM28, KCNK1, SF3A1, TRMO, KAT14, UBAP2L, ZNF420, LMCD1, FGD4, ATXN3, NTMT1, LAMP1, FAM133B, SP7, CCAR1, TMEM167B, XPO7, EPCIP, SLC44A1, KRAS, ZKSCAN3, EOGT, TMEM187, SLC25A32, PTPRA,
WDR47, BAHCC1, CEP135
